Organism: Homo sapiens
Source: miEAA, miRTarBase mature

microRNAs (177):
hsa-miR-106a-5p hsa-miR-106b-5p hsa-miR-122-5p hsa-miR-125a-5p hsa-miR-129-5p hsa-miR-1292-3p hsa-miR-1295b-5p hsa-miR-1303 hsa-miR-1304-3p hsa-miR-1323 hsa-miR-1343-5p hsa-miR-140-5p hsa-miR-143-5p hsa-miR-16-5p hsa-miR-17-5p hsa-miR-188-3p hsa-miR-1912-3p hsa-miR-193b-5p hsa-miR-196a-3p hsa-miR-197-3p hsa-miR-20a-5p hsa-miR-20b-3p hsa-miR-20b-5p hsa-miR-2110 hsa-miR-2114-5p
hsa-miR-215-3p hsa-miR-221-5p hsa-miR-2276-5p hsa-miR-2467-5p hsa-miR-25-3p hsa-miR-27a-3p hsa-miR-27b-3p hsa-miR-302a-3p hsa-miR-302b-3p hsa-miR-302c-3p hsa-miR-302d-3p hsa-miR-302e hsa-miR-3128 hsa-miR-3130-5p hsa-miR-3135b hsa-miR-3150a-3p hsa-miR-3175 hsa-miR-3178 hsa-miR-3187-3p hsa-miR-3188 hsa-miR-3194-3p hsa-miR-32-5p hsa-miR-33a-3p hsa-miR-345-5p hsa-miR-3622a-5p
hsa-miR-363-3p hsa-miR-3652 hsa-miR-3663-5p hsa-miR-3664-5p hsa-miR-367-3p hsa-miR-3672 hsa-miR-3674 hsa-miR-371a-5p hsa-miR-371b-5p hsa-miR-372-3p hsa-miR-372-5p hsa-miR-373-3p hsa-miR-373-5p hsa-miR-378a-5p hsa-miR-3929 hsa-miR-3975 hsa-miR-4252 hsa-miR-4260 hsa-miR-4269 hsa-miR-4294 hsa-miR-431-5p hsa-miR-4316 hsa-miR-4423-5p hsa-miR-4430 hsa-miR-4435
hsa-miR-4438 hsa-miR-4478 hsa-miR-4482-5p hsa-miR-450a-2-3p hsa-miR-4514 hsa-miR-4524a-3p hsa-miR-4635 hsa-miR-4636 hsa-miR-4639-3p hsa-miR-4645-5p hsa-miR-4673 hsa-miR-4692 hsa-miR-4701-5p hsa-miR-4716-5p hsa-miR-4731-5p hsa-miR-4732-5p hsa-miR-4735-5p hsa-miR-4736 hsa-miR-4755-3p hsa-miR-4775 hsa-miR-4781-3p hsa-miR-4793-3p hsa-miR-483-5p hsa-miR-485-5p hsa-miR-487a-5p
hsa-miR-487b-5p hsa-miR-5007-5p hsa-miR-500a-3p hsa-miR-504-3p hsa-miR-512-3p hsa-miR-513a-5p hsa-miR-5186 hsa-miR-519d-3p hsa-miR-520a-3p hsa-miR-520b-3p hsa-miR-520c-3p hsa-miR-520d-3p hsa-miR-520e-3p hsa-miR-526b-3p hsa-miR-541-3p hsa-miR-548o-3p hsa-miR-548s hsa-miR-5572 hsa-miR-5588-3p hsa-miR-5589-5p hsa-miR-5591-3p hsa-miR-5690 hsa-miR-5691 hsa-miR-5698 hsa-miR-588
hsa-miR-590-3p hsa-miR-6131 hsa-miR-616-5p hsa-miR-619-5p hsa-miR-645 hsa-miR-6499-3p hsa-miR-6501-5p hsa-miR-6504-3p hsa-miR-6506-5p hsa-miR-6511b-5p hsa-miR-6512-3p hsa-miR-653-5p hsa-miR-654-5p hsa-miR-6715b-5p hsa-miR-6720-3p hsa-miR-6720-5p hsa-miR-6763-5p hsa-miR-6769a-5p hsa-miR-6769b-5p hsa-miR-6773-3p hsa-miR-6794-3p hsa-miR-6805-3p hsa-miR-6808-5p hsa-miR-6810-5p hsa-miR-6811-5p
hsa-miR-6825-5p hsa-miR-6832-5p hsa-miR-6843-3p hsa-miR-6848-3p hsa-miR-6849-3p hsa-miR-6857-5p hsa-miR-6864-3p hsa-miR-6872-3p hsa-miR-6878-5p hsa-miR-6879-3p hsa-miR-6884-5p hsa-miR-6893-5p hsa-miR-7151-3p hsa-miR-7153-3p hsa-miR-744-3p hsa-miR-767-5p hsa-miR-7977 hsa-miR-8055 hsa-miR-8068 hsa-miR-8073 hsa-miR-924 hsa-miR-92a-2-5p hsa-miR-92a-3p hsa-miR-92b-3p hsa-miR-93-5p
hsa-miR-939-5p hsa-miR-940

microRNA set: YIPF4
